chiasma
Drosophila melanogaster, FlyBase phenotype annotations (phenotypic class, or the anatomical structure affected)

A tract of crossing fibers, that remaps or systematically permutates the linear order between two neuropils.

Identifier: FBbt:00005814
Synonyms: chiasm; decussation
Parent terms: is a tract
Child terms with annotated genes: optic chiasma (6)

Genes whose perturbation gives this phenotype (1):
- sli (slit): sli<k04807b> PMID:21490297

Further genes annotated to more specific terms (6):
- bi (bifid)
- so (sine oculis)
- rst (roughest)
- egh (egghead)
- elav (embryonic lethal abnormal vision)
- tutl (turtle)
